microRNA set: Dap
Species: Mus musculus
Database: miEAA, NPInter mature

microRNAs (7):
- mmu-miR-128-3p
- mmu-miR-135a-5p
- mmu-miR-135b-5p
- mmu-miR-29a-3p
- mmu-miR-384-3p
- mmu-miR-493-3p
- mmu-miR-879-3p
